Gene list: CCNT2 (part 2 of 4)
Species: Homo sapiens
Database: Harmonizome dataset ENCODE Transcription Factor Targets
Description: cyclin T2. The protein encoded by this gene belongs to the highly conserved cyclin family, whose members are characterized by a dramatic periodicity in protein abundance through the cell cycle. Cyclins function as regulators of CDK kinases. Different cyclins exhibit distinct expression and degradation patterns which contribute to the temporal coordination of each mitotic event. This cyclin and its kinase partner CDK9 were found to be subunits of the transcription elongation factor p-TEFb. The p-TEFb complex containing this cyclin was reported to interact with, and act as a negative regulator of human immunodeficiency virus type 1 (HIV-1) Tat protein. A pseudogene of this gene is found on chromosome 1. Alternate splicing results in multiple transcript variants.[provided by RefSeq, Dec 2010] (NCBI Entrez Gene Database, 905)
Link: http://www.ncbi.nlm.nih.gov/gene/905
Set type: transcription factor
Association: target gene-transcription factor associations by binding of transcription factor near transcription start site of gene
Measurement: transcription factor DNA-binding by ChIP-seq

Genes, continued:
MAU2, MYLK-AS1, STARD7, SHROOM1, ADSS2, KNOP1, MIR3940, CMTR1, HROB, AMDHD2, SNU13, SCYL1, IL18RAP, MAFB, KANK2, CEMP1, LOC728743, MSLNL, KLHDC8B, CRIP3, SEC24B, MIOX, LRP12, PAPOLA, CFAP97,
SHARPIN, IRS1, SMAD2, PROSER1, ADAMTSL4, KHDC4, CAPZA1, PDXDC1, ARPC4-TTLL3, MIR3661, ADCY9, SPEN, TEN1, CHD2, GOLGA8B, PHYKPL, CD3D, FBXO11, PUS10, SETD9, AKR7A2P1, PRPF4, TMEM41B, RAB11A, CDON,
GPR3, ABHD15, RAB3A, FAM174B, RCAN2, MAML3, HES7, RANBP1, ANKEF1, COPG2, ACTR6, PHC1, IFT52, LGALS12, ACTR10, PON3, C3orf18, L2HGDH, ITPRIPL2, FAM50B, JMJD6, AOX1, SMARCA5, ANAPC10, RPS10,
HTR5A, POT1, CBX6, RRAGD, NOG, IL4I1, RBM4, DRG1, NPHP1, STIP1, PTPA, OSGIN2, BRIP1, CCT6A, MORF4L1, POLR3K, SERPINI1, P2RX6P, FAM135A, SLC25A29, CAVIN3, LATS2, PIGN, CR1, SNORD63,
ATOH7, LINC01547, BSG, MIER1, EIF3E, MMS19, TMEM126B, CACNA1H, FNDC1, DAG1, SNORD23, CWC25, CTDP1, SMARCA2, RAVER1, FGF19, MAN2A2, LPAL2, COX4I1, COL6A5, POLR1B, FUT4, TLL2, LOC100505666, TMEM208,
MIR9-3, ABCE1, ARHGAP11A, SRPRA, MARCHF9, PMF1-BGLAP, THEMIS2, HIF1AN, LOC100506469, LTBP1, MIR4515, STBD1, C11orf21, PPM1N, TCP1, ABCC5, GATA6, SACM1L, B4GALT5, GLIPR2, PRKCA, PIK3R1, BEX4, RASAL2, HCCS,
BARHL2, CASTOR2, MIR645, JPH1, STX6, INKA1, NF1, ABHD14A-ACY1, ITGAV, ARHGEF26-AS1, GRIN2D, LINC00574, H3C7, ACIN1, ASMTL-AS1, FADS1, YJU2B, HNRNPA3, RING1, COPS4, OTUD6B, ADAMTSL5, SPATA2, BAG4, RSPRY1,
CAND2, COX20, RPL7L1, TGFB2, COG5, RDH11, ASB13, NDOR1, C3orf80, ST20, HES2, ABHD6, HACD1, H1-3, SNHG8, PLCE1, ASRGL1, PIP4K2C, GGPS1, SPIN4, PTRH2, IFNGR2, RUVBL2, MDH1, EPS8L2,
STOM, KNTC1, GCLM, MTPAP, GALNT18, IFT22, ACTMAP, ANP32E, NELFCD, API5, ANO10, SNAPC4, MIR3907, DCLRE1C, AIM2, ADRB2, CALCOCO1, RNF44, PCF11, AK3, RDH10, NMNAT3, ATG7, CTH, CD82,
AP2S1, JADE1, SLC25A11, TMEM8B, CEP152, APBB2, CST3, BRK1, NFKBIB, FERMT2, NAPRT, MED21, EXOC3L1, IGSF3, MPST, ATF7IP, MKRN3, PAQR9, CC2D1A, MOB1A, SESTD1, GTF3C3, PM20D2, CHST3, OR52A5,
CDK16, PLPPR4, KLHDC9, DYNLT2, ITPR1, ATP8B2, TIRAP, ANKRD18DP, RPS15A, PRKCI, KDM7A, PAPSS2, SLC61A1, FLJ44511, MIR4733, FMNL3, LOC642236, IRAK1, DLG2, JTB, TAX1BP1, CSNK1G3, RPL36A, TBC1D31, SMARCA1,
N4BP3, GTF2IRD2B, MINPP1, ARHGAP4, C19orf12, C6orf141, POFUT3, SMIM13, PCMTD2, MAP4K4, MGC12916, MMGT1, CCDC59, SCAF1, PNMT, COA6, FLJ30679, FLJ13224, NCAPH, LINC00240, RAD51, EBAG9, PNP, APBB3, CISD3,
EFHD2, STON1, RNF152, TMEM242, SEC61G, LOC100288842, BTF3, CHRAC1, CAP1, RGS14, ABHD14A, BPHL, AFAP1, NPHP3, MIR3662, TFAP2E, FAM181B, LMTK2, KBTBD7, ACTR3B, MANEAL, ANKHD1, FAM131B, CEP70, MON1B,
NHP2, FCHO1, IRF2BP1, EXOSC10, RHOF, MIR4792, LOC643201, PSME3IP1, TMEM52, PLA1A, MIR1260B, METTL5, LURAP1, MRAS, FASTKD3, SEPTIN8, ATG5, DDX41, SOD3, LCAT, MIR4482, CCDC88A, RRP9, BAZ1A, RPAP2,
SNIP1, STXBP6, ENO2, NDUFV3, ARIH2OS, PPP1R3B, HS1BP3, SLX4IP, OSBP, SNORD76, PIGL, SAXO6, AAGAB, CITED1, BMP8A, MAP7D1, MIR195, LYPLA2, KHSRP, HEMK1, H2AC13, ARMC5, PAFAH1B3, MRPL50, SOS2,
CPLX1, SMG5, NHSL1-AS1, KRTCAP2, DNM1L, BRD8, LHX4, IL6R, ABHD17C, RPL27A, CDK3, SNTA1, LYNX1, KRT10-AS1, ERCC6, SMAGP, ENO1, SCML2, MIR4707, ADAT2, MAGEB2, RDH14, PDIK1L, DNAH8, RTN4,
BBS9, SUMO2, RAP2A, ERGIC1, ROCK1P1, POLR2L, RNF19B, CNOT7, CTBS, SASH1, FECH, CCP110, IGDCC4, RRP1B, SORL1, ASB7, FBXO27, GRIN3B, GGN, RPS10-NUDT3, CD207, MYL6B, SNHG9, SYNGR3, MED15,
RAB11FIP5, NUMBL, FAXC, LYRM1, TMEM72, EEF2, SLC4A8, SMCHD1, EGFL7, RAF1, MYO9A, PTGER1, ACER3, HIGD2A, TIMELESS, LOC389247, CYSTM1, TJP1, LHPP, RAPGEF6, AP4M1, GALNT13, APLF, LOC100288069, TARBP2,
PAQR8, PRICKLE1, NECAB2, MMP14, ADA, CDIN1, TEAD3, UTP25, MGA, FAM78B, EEA1, TFB2M, PKP3, CACNA1B, ST8SIA6, ARHGAP19, RPL28, GNPTG, RAX, SLC39A10, SLC2A1, NUP85, IL20RB, NRDC, LYN,
NEDD1, KMT2C, C22orf15, SNORD101, HSCB, ATL2, CDK8, NT5M, DNAJC13, BLMH, TMEM135, PRKX, CEP72, AAK1, PDLIM1, ERH, MIR3678, BIRC2, FOXD3, H2BC26, RBM6, RNF224, LOXL4, PLPBP, TMEM87B,
CHN1, ITGA6, SLC26A2, LIG4, CFAP52, DCAF15, PLXNA2, MPPE1, CDC25A, SNAP29, BCKDK, RNF139, SPG11, ARF3, QTMAN, ALDH1L2, LRRC32, PSMD3, NIF3L1, GPX4, RASGRP2, APRT, MIR150, LINC00467, CTNNA1,
KLC1, ABCC13, AKR1E2, NOTCH1, LRP8, GNPNAT1, FHIP2B, SLC2A13, FUT2BP, COG2, KCNK13, SHISA8, NR0B2, ID2, SNRPD3, ATP2A3, RABL3, DNAJC4, GALE, KIF22, LYRM7, RASSF7, RABL6, HDAC10, MAP4K1,
MED12, EIF3J, PSMD9, SPG7, SLU7, PRDX2, MED19, AMZ1, PTER, BUD13, DROSHA, MED13, SNX22, ARHGEF10, GLS, ITPRIP, HEYL, THAP9, MYDGF, SMC1A, CLGN, DGCR6, METRN, MTBP, MSRB1,
ATG2B, PHTF1, LOC100507501, TMEM248, DCTN5, TMEM183BP, FRG1BP, CD2BP2, FTCDNL1, ERI2, RIC8A, RHEBL1, MTURN, SEPSECS, TMEM121B, LZIC, STYXL1, CCDC90B, FOXL2, GSAP, RTKN2, ATOSB, APAF1, IBA57, ATOH1,
NPM3, BIN3, FKBP1A-SDCBP2, SCARB1, APEX2, CHRNB2, ABCD3, SERINC3, ST7L, PYY, ARRDC3, MDGA2, DOCK5, ACTN1, GPRASP2, DHRSX, CDK7, CCDC186, DUS1L, RP1L1, SMG1, ANKRD37, SELENBP1, PRMT5, MICAL3,
CLYBL, IMPDH1, MIR4434, MAN1C1, PON2, ORAI3, ATP5PB, MITD1, RHBDD2, NUP62CL, RBM12, C19orf47, CD2AP, RABGGTA, MIR4734, DCTD, ZNF473CR, DDRGK1, ARL6IP6, GATA2, MRFAP1, PLPPR3, NFS1, NDUFA11, AACS,
TM7SF2, ARL4C, MRPL57, BTBD8, SPINDOC, NOP14-AS1, PROCA1, SNORD59B, CARNMT1, NEDD4, SLC67A1-AS, MEF2B, PREP, NPRL2, EBPL, PHB2, ASPHD1, TAF4B, NR4A2, IL11, TMPO, RAB11FIP2, CHCHD2, HES4, VIRMA,
CDH15, LEAP2, RAD1, RP9, MIR3649, NUDCD1, STOX1, LINC00324, SS18, DLGAP3, LRRC45, ADGB, SPOP, CPSF7, LAPTM4A, DPF3, FOXO1, PRR7, CITED4, EFNA4, SETD1B, CFAP97D1, RIOK3, MEIS1, PDRG1,
KMT2D, TAF4, PPP2R5E, MIR3184, NFKBIE, TMEM9, LRFN4, ALDH3B1, SELPLG, EPHX2, IGFBP7, GJA3, LOC286059, NDUFC2-KCTD14, NPW, SMARCD1, GOLGA8A, PAPPA, PIK3C3, TMEM88, ATAD2, FKBP4, GPD1L, SREBF2, MIR4453HG,
CT62, C8orf44-SGK3, RNF214, MIR4741, RAB3GAP1, ATP6AP1, SNORD80, EP400P1, SLC25A33, THAP4, LOC730101, HMMR, SUFU, AFDN-DT, INTS12, RAB1A, CIC, SNORD31, CIDECP1, CENPI, SNAPC3, ANKRD45, LOC100507577, KCNS2, EMC3,
NIN, MICOS10, RPS6KL1, SLC6A20, SNORA17A, GALNT7, ELOA, EIF2B4, EIF2B5, POLA2, NCAPD2, CCDC43, PCBP1-AS1, PRKRA, RPS23, ELK4, ATF2, HGS, CYB5R5, GATAD2B, RHOA, RBM27, ORC5, CAMK2N1, KCNJ2,
BAG3, CD38, KIFBP, MIR324, SLC25A42, AKR1C1, RHBDF1, ARRDC1, SNX14, PDSS2, FAF2, KPNB1, EXOC3, MAP3K5, ABRAXAS1, EREG, RNASEH2A, ARHGAP19-SLIT1, DR1, SPRYD3, CDK5RAP1, LAS1L, PURB, EDRF1, COPS7A,
PRCD, ALKBH8, MMUT, PSPH, CPVL, H1-10, C2orf66, FCHO2, LRRC20, SSX2IP, METTL6, ANKRD52, PIKFYVE, MIR718, DKC1, S100A4, RAD50, NLE1, MIR10A, MYO6, SGK3, STK4, SSRP1, CDS2, CD47,
HDAC6, LOC100499194, IFT122, MUTYH, PRR13, CYBA, GTF3C6, TRMO, RTF1, MORC3, OTUD4, SUMF1, KLK1, MFN1, RAD51AP2, NAB1, TMCO6, SETD7, H2BC12, ANKS3, MIR3652, DUSP28, GALNT6, CLDN3, CACNA2D2,
TLE6, DNAAF19, NME1-NME2, DENND2C, LOC81691, MLST8, RABEP2, TMEM25, SLC20A2, RUVBL1, EPAS1, SKP2, HYCC2, ADAM10, NR2F2, ADIPOR1, LIMA1, CRIP2, FAM24B-CUZD1, MRPS7, PLA2G12A, BORCS6, STMN1, SNORA13, INTS6,
ENKUR, IMMP1L, TEX9, LOC100507377, ISCA1, BCL7B, EHMT1, EPCIP-AS1, SREK1, DLGAP5, CCNB2, DIABLO, PDZD7, CCDC86, SDC3, PRR34, MIR4258, HYOU1, ZBED8L, MYCL, SNORA32, PRRC2C, ASPH, BCAP31, MAFG-AS1,
C11orf24, ANKRD46, EHBP1L1, CD70, ARGLU1, SSH3, EGR2, GTF3C2, GGA3, LYPLAL1, DLL1, RFNG, SNORD25, CD247, EEF1A1, PIBF1, PYGL, MARK3, DNAH10, SNRPD1, PLA2G6, MAP4K5, PITX1, RASIP1, STX16-NPEPL1,
CDC34, DRAM2, STX8, ATG12, NDE1, GTF2H5, HBD, PEDS1-UBE2V1, MKI67, NKD2, MAP1A, TGFB1I1, MPND, KCTD7, TMEM98, ADAT1, CHCHD5, NOP2, COL4A4, HAGHL, GTF3A, HNRNPM, NR2C2, BTN2A2, CCAR1,
PPP1R14A, RSPH3, MIR760, TMEM231, GMPS, MED22, HDDC3, LCN8, MIR2276, CREM, SPR, SCG3, RHCG, HSPA4, ATAD5, MED20, INIP, H2BC13, LINC01551, MIR126, MSH6, DUSP11, PHAF1, SPSB3, SLC9A7,
COMMD3-BMI1, LOC100507346, MXD1, CNOT1, SEZ6L2, BAG1, ST6GAL1, CALCOCO2, GART, ANKRD18B, CPLANE2, DENND10P1, ANKRD11, GNG10, FIZ1, BYSL, CLCN7, CD33, HAUS4, DYNC2H1, DEPDC5, NOXO1, OPN1SW, PPP2R3B, TIMM8A,
FIBCD1, TMEM50A, SNORA71D, CIAO3, SMG7-AS1, MPG, CHP1, MIR4256, RAD52, EIF2S1, RSBN1L, HBP1, CMPK2, MIR4678, TEX14, AP3S1, PODXL2, MIR4488, MYH14, TBC1D10B, MIR3665, LOC100294362, E2F7, CHAF1A, KCNT1,
TMEM179B, TCP11L2, CASP9, ATOSA, BRMS1L, GLRX, NEO1, SLC4A1, RNMT, PRKDC, CEP131, PAFAH2, STAG3, FRA10AC1, CCT6A2P, STIL, BID, LOC100130691, SNX24, SF3B6, PRXL2A, MCM8, RBM22, MAPK14, GSN,
SAFB, KCNN1, TEX10, ENDOD1, ENOSF1, MAP3K7, MEN1, SERINC5, DPYSL5, OXCT1, IKBKG, SNX6, GTPBP3, ITFG1, NFU1, NONO, MIR99B, ARPC3, SACK1A, CFAP77, FABP5, NANP, ARL16, BCKDHB, C11ORF48,
RPP14, SASS6, RAB40B, CYB561D1, CENPL, PRKD2, DNAJC16, LOC100288846, AVL9, PPA2, TMEM198B, NBPF3, C2CD2, ADAMTS10, NUFIP1, DSN1, RARS2, HIKESHI, GBX1, PBX3, SLC9A2, SLC35E3, PMS2P4, ANGEL1, H2AC19,
AGO2, MIR548B, CSKMT, ARHGAP18, ALG1, BRIX1, CASTOR3P, AP2M1, CHLSN, COX5B, NMUR1, GINS4, FUCA2, FLJ21408, ADAMTS7, COPS8, GDAP1, RPL11, APH1B, MRPS23, CSNK1E, THAP11, PER1, DTYMK, MIA2,
TAFA2, METAP1, PBX4, PKLR, LINC00526, SMAD3, FHIP1B, EZH1, STRADA, ILK, PRSS36, RABEP1, HCG25, DTD2, SLC25A16, LEMD2, MIR33B, CHAF1B, KIF18A, ENTPD6, POU4F1, BARX1, MAPKBP1, IDH3B, SIX4,
SNAPIN, LOC646903, FAHD2A, C1orf226, DBNL, MTHFS, FANCE, CHAC1, HOMER3, GK5, S100A13, SPTLC2, SLCO4A1, PAF1, ATG4A, MIR1253, IMPACT, RBSN, MIA3, RPL22, PDK2, PDS5B, SLC35G2, EPS15, PTEN,
LGALSL, HNRNPLL, DHX30, DNASE1, ABCC1, KPNA5, NUDT5, PPP2R1B, B4GALT1, FOXJ3, C2orf72, H4C9, MIR4658, SLC46A1, GCFC2, SNRNP40, MVK, LFNG, RNF151, MRPL15, RBBP7, ANO9, DIAPH3, ALDH18A1, CABLES2,
NHERF1, NXPE3, LAMTOR2, ACHE, PLEC, MIR4727, DNM1, ATF4, ARL3, ESAM, RPL12, TIMM17B, MYO5B, POLE4, ASH1L, NFASC, DPH5, NAPEPLD, PRKCH, CARD8, IFT172, PMPCA, EIF1AD, LOC646999, OGFR,
DNAJA4, PDLIM3, AFF4, MIR4280, MINK1, GM2A, HELZ, SNORD50B, ABTB3, PAK1IP1, CHCHD4, RAD9B, EFNA1, DHX29, DEGS1, SMIM10L2A, DPM1, NDUFS6, SEC31A, PPP1R3E, FNDC11, SUCLG1, NSUN2, SH3YL1, RPL5,
HSPH1, SNHG20, CCDC124, CLINT1, LOC284080, RPUSD4, IPO4, POLR3GL, SPTY2D1, SNORD35A, GTF3C1, KLHDC2, SNORA9, PLA2G4F, MIR4795, HTATSF1, B2M, ABCA15P, PAN3, JARID2, SEC11A, RFC3, LINC00482, ASS1, CHRM2,
RAP1B, PIN1, PRELID3A, LOC100132352, JAGN1, EIF2S3, CSDE1, GLI4, LINC02693, MEGF8, SP8, PCED1A, NT5C3B, SNAR-F, NUP155, NCOA2, DORIP1, RNF167, CLN6, FKBP5, NOP10, CCDC97, MED14, CCM2, ANP32B,
SLC39A3, PTGR2, SEC13, CDC5L, PSMD4, FAM219A, SH3GLB2, GYPB, BCL10, DRC10, PIAS4, HAUS8, PACS2, DUSP4, PSD4, EPG5, FZR1, CHTOP, SNAPC2, ST3GAL2, ENTPD7, HOXC4, SERF2, CENPC, BTRC,
SLC35D2, MOCOS, NHLH1, DOCK7, GDAP2, TMEM191A, LAMB1, SRSF1, DNLZ, NMD3, MCUB, ST7-OT4, LOC728752, SELENOM, INPP5E, EWSR1, ILKAP, COQ5, FAM184A, EAPP, PARP11, IWS1, LOC100505549, SKIL, PTPRK,
IRF9, FBXW8, SPTBN5, OSBPL9, TBL1X, GPR162, MIR611, PPAT, LMAN2, NDST2, ATP1A1, APLP1, LMAN1, NPC2, ADGRL1, RP2, PIGV, PARP4, TMEM39A, INSM2, RHBDL1, RAB11B, RSPH4A, NUS1, MFAP3,
SNORA16A, CCPG1, OLIG3, TMEM170A, GMFB, MANBAL, TENT4A, MRPS24, DKFZP434A062, EPN1, RMND5B, AZIN1, GTPBP1, PRKCSH, RPP38-DT, MARS1, SCAI, AFDN, KCNA7, MIR2277, NUDT7, GFPT2, ORC2, MBLAC1, SMYD2,
AK4, GPBP1L1, RAC1, ABHD5, PSME2, STX11, NCK2, PLK5, CPNE4, IQCH, STK25, MCM5, POFUT4, C8orf76, COX14, GAL3ST4, CCND2, SARNP, HNRNPAB, PACRGL, MRPS26, FOXJ1, C17orf58, SHOX2, SFT2D3,
COX10, BORCS8-MEF2B, H2AC7, HYAL2, SNORD12, ERAP2, MAML1, HSD52, EDN1, AK2, RBM26, RAB6A, CDK19, RPS6KB1, ATP1B1, EPHB6, ASCL2, GLT8D1, SNRPC, BEST1, IMP3, TMEM273, PPARGC1B, POLR1E, OAF,
IGF2BP1, LAMA5, NIPA1, SLC31A1, RPS12, MAML2, SNORA11B, EID2, MIR4656, IRF3, PPDPF, MRPL36, ITM2A, FANCC, CLK2, CCNE2, ALS2CL, LOC646862, APBB1IP, PSME4, SNX9, RHBDF2, PHF8, CREB1, HK2,
PRRT2, GRWD1, SSPOP, CNTD1, SLC30A10, MIR4651, FNDC4, DCK, RWDD3, RELB, ARMC3, MIS18A, DLEU1, TBC1D14, ARPC1A, CELSR2, MAJIN, HADHB, PIAS1, REEP3, IARS1, PA2G4P4, IKBKB, HECTD1, CARMIL1,
AHNAK, PLCB3, CAD, COQ9, RNASET2, RAB15, BZW1, COMMD4, TBC1D5, CCNP, LOC100506083, H2BC11, FNDC3A, CLHC1, ARFRP1, PDK1, TMEM216, FKBP7, AGPAT3, GADD45A, CCDC25, TBC1D8, MIR181C, PDLIM7, CDK9,
SNORD35B, KCTD11, PALB2, ROR2, LOC389765, DNPEP, SQOR, CXXC5, HCG11, DYNLL1, CACNG3, HEXIM2, SMYD4, LHFPL5, MIR449C, MTMR3, SCYL3, AFTPH, PLXDC1, THG1L, ATM, ATRN, LPAR2, RFX3, DYNLRB2,
DPY30, BBC3, CCDC63, MMP11, MIPOL1, ITGA4, CARD11, FAM13B, SNORD105, DCBLD1, CENPO, NHLRC3, SLC31A2, COMMD1, CFAP20, SATB2, SFR1, CPED1, CREB3L1, HEY1, SLC16A10, SCD, ANKRD6, IBTK, CSNK1A1,
MRPS34, TMBIM4, NUP107, NPAS4, PARVA, MIR4519, GOSR1, MLH1, TIA1, R3HDM1, PODXL, OPN3, SCLY, SLC25A4, FAM229B, RPL3, FAS, SOCS5, BRI3BP, KLK8, FOXJ2, SPTSSA, ERLIN1, ABO, RFXAP,
EFR3A, BLOC1S6, CFDP1, PRRT4, B3GNT3, B3GALNT1, PGD, RBMX, AIFM2, RPS20, RAB11FIP3, INPP4A, MIR4735, BMP8B, PPM1D, IFNAR1, EXOC6, PFDN4, TAF1, HLF, RPL17-C18orf32, BICD2, HERC6, PKD1, DPY19L2P3,
ASIC1, PRDM4, STK24, DTL, SLC2A6, SNHG7, DDOST, SPATA24, IMMT, SNRPB2, TMEM47, QPRT, ARHGAP40, BLOC1S2, BHLHE40, SNORD60, TENT5A, CHCHD7, SDHAF3, DYSF, AHSA1, DYNC1I2, LDLRAP1, OSBPL11, GSTM2,
TNFRSF10A-DT, CAMSAP3, HPRT1, MTHFSD, SEPTIN1, TK2, LOC100287042, INPP5B, NKAPD1, CBLL1, DYRK3, MLEC, LTBR, HAUS6, KDM5A, HAS3, KCNG1, TBPL1, PPP1R14B, GDPD3, KDELR1, ROMO1, CLTB, PFDN2, PPP4C,
DDX51, AHI1, C18orf32, C15orf40, CRISP3, PNRC2, HACL2, EIF6, FBXW7, CLPSL2, PRSS27, NCOR1, PHKG2, LOC100129518, GFOD2, FBXO45, NCAPD3, C19orf44, MIR1205, TEAD2, PFKFB3, GLE1, CEBPG, DKKL1, SNORD55,
PLEKHA8, RAB32, NPRL3, CMTM4, TLCD1, MLXIPL, SEC23B, PHETA1, RNF169, NAT14, ATPAF2, POP5, SLC30A3, FHOD3, H2BC8, C20orf144, DRAP1, MET, SYNRG, AIFM1, FADS3, GLP1R, PLCXD1, CNEP1R1, PARD3B,
DELE1, MGAT5B, LRRC27, SLC43A1, POLDIP2, B9D2, SSR4P1, MIGA2, FBXW4, HNRNPA1P10, B9D1, CCDC92, EOLA2, PARN, PSMC3, MRM3, CDKN2D, NHSL3, PRDX4, SLC44A2, PRPF18, SUMF2, MIR4787, PDXK, CACTIN-AS1,
CPSF3, SAMD15, GTF2I, CDC42SE2, ISL2, KANK1, TMEM54, PYROXD2, ERCC5, AP1M1, CCDC9, ROCK2, CNMD, N4BP2L2, LOC286367, RABGGTB, MXD3, DRC3, FANCM, CLDN12, IMPA1, PRSS21, EIF4B, NXPH4, DNPH1,
SPC24, PIK3R3, IGFBP5, CAMTA1, BTBD2, OTUD7B, MLLT10, USF3, PDCD4, SLC22A5, MIR3687-1, AP4B1, EFCAB13, INO80, CD53, MIR4257, GXYLT1, COPS3, CFAP276, PLEKHH1, LRRC8C, BARHL1, STARD3NL, SGIP1, LOC285484,
IDH1, NDUFV2, TMEM214, RMRP, DDX50, C10orf71, FAM216A, HINT2, RNF157, CTSF, DIDO1, PITPNM1, FASTKD4, ORMDL2, SNORD81, PPP1CC, ADAM22, CYB5D2, QRSL1, DNASE1L2, PSMA3-AS1, MACO1, CDR2, STAT5A, P3H1,
TEDC1, SEPTIN10, FAM199X, DOHH, DIS3, SRXN1, KLHDC1, HMBOX1, ATXN7L2, CELF6, MRPL41, IPO13, KLHL6, EEFSEC, SLC7A4, SECISBP2, PSMB7, TJAP1, ALAD, FAM89B, BCDIN3D, TBC1D25, KIF18B, CPLX2, FAM162B,
NNT, ANXA11, GDE1, SLC13A5, ETV2, RNF138P1, DNAAF4-CCPG1, HPDL, CASKIN2, TEFM, LOC283856, ATPAF1, CAAP1, ANAPC11, FN1, IFT88, MRPS28, COX19, QRICH2, TBL2, POLR3C, SEM1, CBLN3, BTBD17, PAQR3,
TLCD5, CARMIL2, FKBP10, RAB18, TAF5L, NVL, ATP10D, PTPN22, CEP170, NDUFB11, MCM10, KIF9, CSF1, COQ7, NME6, IFT20, SNORD104, RAB35, MRGPRG, MIR1282, MIR4648, STARD9, NAPA, CEP76, CEP19,
SOCS2, CDKN2C, PFN4, SMG9, PIAS3, RALGAPB, STX7, TBX18, AHCYL1, ARMH4, COPG1, SIRT7, ANO5, PELI3, IRGQ, FJX1, HIRA, OGFOD3, ACOX1, MED31, RPL6, SDHAF2, LOC100131347, THAP3, SLC12A4,
NDFIP2, CCNT2, COPB2, TMED3, LTA4H, PSMC5, DNAJC2, PUS1, DENND2B, CAPN5, CPT1A, SEC14L5, MIR3912, DYNLT4, RPS9, ABI1, DHX35, NUP88, FAM171A2, CHD7, SNHG29, RPUSD3, PXK, SPRR2A, DAGLB,
ACAA1, ANKRD40, MIR4323, EPB41L5, POLD4, PPT1, AP5M1, H2AZ2, OSBPL10, CCT6B, IP6K1, NINJ1, ACTA2, ATXN10, RAB3GAP2, DAAM1, FHIP1A, TM9SF3, FBXL3, TMA7, MORC2, MTMR14, ABHD16B, MINDY4, PNLDC1,
KIAA1586, CISD2, DDX10, SNORA78, ACO1, SLK, CPSF1, TMEM238, CEP43, B3GNT2, TCF25, ATP5MC3, CAHM, PABIR2, MIR3199-2, LMO4, RPL4, NOP56, SPI1, NAGA, ANKRA2, RBM12B-AS1, PLPP6, C3AR1, PRRC1,
MRPL27, SNORD96B, CCT6A3P, TBC1D9B, LRSAM1, TBC1D16, ELL2, HECTD2, FITM2, KMO, POC1A, PLPP7, EFCAB7, HECA, TMCC1, RTL8C, RRBP1, HSBP1, NFKB1, TIGD3, FIBP, PLCD3, ABL2, DPY19L4, FREY1,
HECTD4, SMAD6, NUDT17, LGR4, CMTM6, NCS1, SIRT2, CUL2, CILP, IAH1, PI4K2B, CCT2, REEP5, IL10RA, NSMAF, PHF2, TCP11, ACADVL, CYBC1, CNIH4, POU2F2, ROBO2, LEPROT, FSIP2, ACTR2,
CFLAR, KCNS3, DNAJC19, FERMT3, SF3B4, PCMTD1, SIRT5, OR52A1, RPP38, FAM133B, EXOC7, AP3B1, PEX10, KLHL24, RNF113A, SNORA61, MIR320A, HBBP1, GLIPR1L2, DYNC1LI1, NCBP1, SNORD29, MRPL54, CLIC4, PPID,
PAK1, POMT2, OIP5-AS1, BCL2L2, MRPL20, SCO1, CLCN6, LOC441204, GPC5, TMEM229B, KLHL25, KIF13A, CMPK1, SLC9A3, EPHB2, SFXN2, SLC7A6, PGRMC2, FN3K, HOXB7, ENHO, S100A10, CDC42SE1, PRICKLE3, IL17RC,
DCTN6, KCP, GLRX5, NAXD, SDR39U1, POLR3G, MARK1, MAP3K11, PPP2R5B, CLK4, SEMA5A, SLC25A38, HARS2, FAM193B, AMIGO1, DLD, ATP6V0C, PTPRS, DLX4, SLC19A2, TAFAZZIN, TICAM2, MIR148B, TMPPE, CAMKMT,
FAM86C1P, MIXL1, NUP205, CHRD, TBKBP1, MIR4706, AMER3, NCKIPSD, RNF215, MTREX, MERTK, MRPL23-AS1, LOC400548, DBIL5P, BRD10, ATP6V0A1, SMG6, GPR161, AKTIP, LOC441601, PHOSPHO1, SNORD24, MACROH2A1, CRK, CHDH,
TERF1, ABHD2, GPX3, GALK1, CPEB3, MCM6, ALS2, ADAMTS14, CDC20, PITPNA, PRR5, GBA1, DLG4, ABCD4, SOX15, PXYLP1, SRC, CACYBP, BOLA3, PTCH1, CIZ1, GPRIN1, SYNC, MACIR, ONECUT2,
GGCX, DCAF11, GYS1, NECAP2, PSMD7, TACO1, PLSCR4, PHF20, HEY2, SNHG15, KSR1, SUPT6H, MAP3K6, FNBP1, PNPLA7, KIAA1614, BST2, DENND10, ESRRA, SARS1, MIR212, GDI2, PSAT1, SH2B2, AK7,
CIB2, PAPOLG, LIPT2, PCNX4, CD99L2, TMA16, TM4SF19-DYNLT2B, B3GNT9, FXYD4, TBC1D12, PKMYT1, TSLIG3A, CLASRP, CWF19L2, GJC1, PTPRF, MRGPRE, HOXB5, ARID3A, BCL2L12, DDX46, HDHD3, HUWE1, SHC1, PCTP,
CCR10, LEF1, DSTYK, MECR, MIR4465, SPCS1, MED11, POLR2D, PSMA6, GTF2B, SIRAL2, RTCA, PIH1D1, KLHL28, H3-3A, CCDC154, COX11, CDHR1, EIF3L, BCAT2, MVD, GAS2L3, ARID1B, PDE7A, FOXK2,
SNORD75, NDUFA9, IFI30, GPI, SYNM, MIR141, PRPF38B, ATP6V1H, LRP1, RAB14, RNF7, KLHL2, NMT2, SLC25A30, DHX57, MIEN1, SLC2A2, CDC42, CARS2, ATP13A1, PIP4P1, FBXL9P, RHOT2, PSCA, GKAP1,
MDGA1, LCMT2, STRIP2, DOLK, PTPN1, MIR1206, MIR4754, IL12A, TEX30, SPIRE1, BMS1, EAF1, POU6F1, CCDC175, MIR557, CKS1B, DLL3, SLC25A6, MED10, CALB1, APC2, TIMM10, BMF, FUBP1, BLM,
C9orf78, PPP1R9B, CABP1, PIP4K2A, BMAL1, ASAP2, P4HB, CLPB, COQ6, ARHGAP31, PBX2, GRINA, SIVA1, C1orf52, G0S2, GLMN, SLC60A2, TMEM240, NHEJ1, CCDC167, SLC30A4, SYP, NUSAP1, PTPN12, MIR762,
PABPN1, ISOC2, GALK2, SLC38A1, DNTTIP1, IL13RA1, TMEM266, KIF11, SCARB2, DNAJB11, LETM1, DUSP2, PRDM2, PRUNE1, PABIR1, NUP214, MIR378D2, LINGO3, NKIRAS1, ANXA5, BRSK2, RFC4, FXR2, IL4R, EIF2B3,
DUSP8, PSMA3, MRPL12, MTHFD2, MAP1LC3C, ARFGAP2, MLLT11, SNAPC1, CCL24, C16orf46, ADARB1, SMURF1, FPGS, DISP3, SLC25A5-AS1, ITFG2, PNRC1, FER, RAE1, DHX37, HOOK2, HMGXB3, RNF181, NFAT5, PRMT3,
RNF41, RPS2P32, LINC02875, ATP5MF-PTCD1, JOSD2, DNAJC25, TMEM59, ANAPC4, PSENEN, NANS, ARID3C, TCEA3, MLLT1, MIR101-2, SLC35A1, RNF126, DGKQ, CDC37L1, GEMIN8, OSBPL6, TIAL1, MZT2B, ALDH9A1, CCDC40, CYP4V2,
ACSM3, GOLGA5, RIC1, ARHGEF16, SLAIN2, EIF4G1, ENO3, AIRIM, DGKA, RALGAPA2, GGCT, FGF2, CARINH, KIF2C, ADAMTS3, SRRM2, SLC33A2, NEURL1B, CMTM3, TF, SEPTIN6, LCN2, CAPN15, SNORD72, H2AC6,
NEU3, PPAN-P2RY11, TMEM222, OIP5, TLE2, DDX47, H2BC15, STX12, NRN1L, TCF12, BMAL2, MCL1, RBM25, PPBPP2, METTL14, PTGER4, CBX1, ABRAXAS2, RBM33, LOC145845, HSP90AA1, FAM241B, KIN, EIF3A, RSL24D1,
FEN1, FBXL6, MYPOP, IFRD2, ATP5IF1, MIR1307, PHLPP1, SESN2, TCEA1, AJUBA, TDRD3, SRRM3, LEPR, LINC02908, SLC25A19, CLTA, MIR3615, PPRC1, SMIM8, DSE, CDKL5, LYAR, DTNB, HRK, GNAI3,
IL10RB, PTP4A2, MCTS2, KRT77, SERPINB8, GNRHR2, YJU2, NEK11, LIMS1, LENG9, LRRC24, GSTCD, MBOAT7, NEK6, DERA, PANK1, SMC2, PDSS1, HIVEP2, SRRT, HAND2, FAM47E-STBD1, MKLN1, MPP1, LSR,
PTPN6, GLTP, ELOVL6, FAM120C, ABLIM2, PKN1, SLC43A3, FAM13C, CPSF2, POP4, COTL1, C1GALT1, R3HCC1, GNAI2, TMEM187, ARSK, H2BC7, GATA4, RETREG3, MIR4781, POLR1A, HNRNPH2, CEBPE, NTMT1, PLVAP,
PLAUR, C16orf95, PPP1R3F, INHBE, CD80, CFAP61, SFXN4, LOC145783, STX10, MAEA, ORC6, PIH1D2, ACP2, SAPCD2, BSCL2, GBX2, TAF6L, NUBP1, AFG3L2, PHYH, REV3L, MAPK11, GNA11, SYT8, KBTBD13,
SHQ1, MIR4276, CES2, MTERF1, CCNK, SLTM, NIPA2, TBC1D7, PNPT1, PDLIM4, POLH, LOC100132077, IL17D, SLC17A7, KLF11, CD59, CRTAP, HEBP1, DESI1, REEP6, MARVELD1, BRWD1-AS1, KDM4A, INTS8, DPP8,
IL22RA2, KLHL36, OPRL1, NUP93, NMT1, KLLN, LPIN3, CTTNBP2, RGS9BP, SGF29, RPL10A, IL40, INAFM1, ARID4B, AMIGO2, PRKAR1A, MYADM, NBPF15, PRKCD, ART4, TMEM145, PSMD14, QKI, RPS11, AVEN,
GINS2, LEMD3, SCARNA27, TESK1, MYRF, STRN4, KNDC1, EIF2S2, KBTBD2, ADAM3A, DCDC1, PTDSS1, EXO1, ADGRG3, TCAIM, NDRG3, FAM43A, DNAJC7, NEK1, ICE2, TMEM267, FNDC5, AMN1, SLC14A1, ARHGAP5-AS1,
MLXIP, FAS-AS1, LRRIQ3, SNORD12C, SLC2A5, MIR659, FOXA3, MICU1, CCDC34, PER3, LONRF1, TAF12, SNX5, HNRNPUL2-BSCL2, RAB5B, RIMKLB, PLRG1, TAF1C, TAS1R1, NME9, SEH1L, AHDC1, THBD, PTS, PSMC6,
CUL4A, SPAG7, CTDSP1, GRIN2C, STING1, IGF1R, EPN2, CAMLG, DHRS1, PPP2R1A, DOCK4, LRRC40, MAST2, EGLN3, RPL38, PRR11, B3GALT6, CENPW, MTTP, SFI1, TCOF1, STAM, MIR4505, SOHLH2, TMEM250,
PISD, PCCB, COLGALT2, CLCN5, SFXN5, DDX59, PIERCE1, CAPN1, PAXBP1, ARFGAP1, RPL14, JPX, ARID5B, ADNP2, SETD2, NRN1, ERF, MAPK7, HAX1, IFNAR2, C1RL-AS1, PITRM1, SPMIP3, TM2D1, FZD2,
ATAD3B, HCN2, NLK, IDI2, GSDME, KIAA0930, PLP2, RPGR, NPM2, ARL15, ELOVL2, CTNS, TMEM170B, CCNL2, RAB3IP, NAIF1, CASP3, PRSS58, LDAF1, CENPB, LOC374443, PSEN1, UQCC4, RAB3IL1, NBN
